Compounds and their targets, DGIdb
Organism: Homo sapiens
Each line gives the genes, then the name.

GPR119 (agonist; GuideToPharmacology, TdgClinicalTrial) -> APD668
GPR12 (DTC) -> NEOCYCLOCITRINOL C
GPR12 (DTC) -> CYCLOCITRINOL
GPR12 (DTC) -> NEOCYCLOCITRINOL B
GPR12 (DTC) -> 24-EPI-CYCLOCITRINOL
GPR12 (agonist; GuideToPharmacology) -> SPHINGOSYLPHOSPHORYLCHOLINE
GPR132 (agonist; GuideToPharmacology) -> NOX-6-7
GPR132 (agonist; GuideToPharmacology) -> ONC212
GPR132 (agonist; GuideToPharmacology) -> 9-HYDROXYOCTADECADIENOIC ACID
GPR132 (inhibitor; GuideToPharmacology) -> NOX-6-18
GPR139 (agonist; GuideToPharmacology) -> JNJ-63533054
GPR139 (agonist; GuideToPharmacology) -> COMPOUND 1A [PMID: 24900311]
GPR139 (agonist; GuideToPharmacology) -> LP-360924
GPR139 (agonist; GuideToPharmacology, TTD) -> ZELATRIAZIN (TAK-041)
GPR139 (inhibitor; GuideToPharmacology) -> NCRW0105-E06
GPR139 (inhibitor; GuideToPharmacology) -> LP-471756
GPR139 (inhibitor; GuideToPharmacology) -> NCRW0005-F05
GPR142 (agonist; GuideToPharmacology) -> COMPOUND 33 [TODA ET AL., 2013]
GPR15 (agonist; GuideToPharmacology) -> GPR15L (71-81)
GPR17 (DTC) -> GTP
GPR17 (agonist; GuideToPharmacology) -> ASN06917370
GPR17 (agonist; GuideToPharmacology) -> ASN02563583
GPR17 (agonist; GuideToPharmacology) -> ASN04450772
GPR17 (agonist; GuideToPharmacology) -> ASN04885796
GPR17 (agonist; GuideToPharmacology) -> ASN04421891
GPR17 (agonist; GuideToPharmacology); CYSLTR1 (agonist; GuideToPharmacology); CYSLTR2 (agonist; GuideToPharmacology) -> LTD4
GPR17 (agonist; GuideToPharmacology); CYSLTR2 (agonist; GuideToPharmacology); CYSLTR1 (agonist; GuideToPharmacology) -> LTC4
GPR17 (agonist; GuideToPharmacology); P2RY14 (agonist; GuideToPharmacology) -> UDP-GALACTOSE
GPR18 (agonist; GuideToPharmacology) -> ARACHIDONYLCYCLOPROPYLAMIDE
GPR18 (agonist; GuideToPharmacology) -> PSB-KD107
GPR18 (agonist; GuideToPharmacology); GPR55 (agonist; GuideToPharmacology) -> ABNORMAL CANNABIDIOL
GPR183 (agonist; GuideToPharmacology) -> 7β, 27-DIHYDROXYCHOLESTEROL
GPR183 (agonist; GuideToPharmacology) -> 7β-HYDROXYCHOLESTEROL
GPR183 (agonist; GuideToPharmacology) -> 7α-HYDROXYCHOLESTEROL
GPR183 (agonist; GuideToPharmacology) -> 7α,25-DIHYDROXYCHOLESTEROL
GPR183 (agonist; GuideToPharmacology) -> 7α,27-DIHYDROXYCHOLESTEROL
GPR183 (agonist; GuideToPharmacology) -> 7β, 25-DIHYDROXYCHOLESTEROL
GPR19 (agonist; GuideToPharmacology) -> ADROPIN
GPR3 (agonist; GuideToPharmacology) -> DIPHENYLENEIODONIUM CHLORIDE
GPR32 (agonist; GuideToPharmacology) -> [3H]RESOLVIN D1
